Organism: Drosophila melanogaster
Source: Alliance of Genome Resources disease annotations
Evidence codes: IEA electronic annotation

Associated genes (1):
- ldd (lipid droplet defective): implicated via orthology, IEA based on ABCA4 (Hsa), Abca4 (Mmu)

Disease: retinitis pigmentosa 19
A retinitis pigmentosa that has material basis in mutation in the ABCA4 gene on chromosome 1p22.
Identifier: DOID:0110354
Synonyms: RP19
Parent terms: is a autosomal recessive disease; is a retinitis pigmentosa
